Signaling by FGFR2 in disease
Homo sapiens, miEAA, miRPathDB Reactome mature

microRNAs (18):
hsa-miR-27a-3p hsa-miR-126-3p hsa-miR-429 hsa-miR-433-3p hsa-miR-218-1-3p hsa-miR-200c-3p hsa-miR-4643 hsa-let-7a-5p hsa-miR-31-3p hsa-miR-548b-3p hsa-miR-140-5p hsa-miR-1268a hsa-miR-622 hsa-miR-200b-3p hsa-miR-376c-3p hsa-miR-7109-3p hsa-miR-4632-3p hsa-miR-302a-5p
